Transcription factor: EGR1 (early growth response 1)
Species: Homo sapiens
Database: TransmiR v3, literature

Activated microRNAs (13):
- hsa-mir-675: Hep3B, ChIP; feedback loop; PMID 34409922, 26376677
- hsa-mir-181d: PMID 25535255
- hsa-mir-148a: PMID 20811575, 25703326
- hsa-mir-203a: K562, ChIP; PMID 33659248
- hsa-mir-199a-2: PMID 21189327
- hsa-mir-20b: PMID 23945289
- hsa-mir-214: PMID 21189327
- hsa-mir-106a: CNE-2;5-8 F, ChIP; PMID 32627648, 19307576
- hsa-mir-21: HepG2, Luciferase reporter assay; PMID 38189395
- hsa-mir-124: feedback loop; PMID 26609121
- hsa-mir-181c: PMID 25535255
- hsa-mir-101: Huh7;sk-hep-1, Luciferase reporter assay; PMID 32531042
- hsa-mir-152: PMID 25650716, 25703326

Repressed microRNAs (7):
- hsa-mir-124-1: HEK-293T;pituitary adenoma, ChIP, Luciferase reporter assay; PMID 29309750
- hsa-mir-145: HEK-293T;pituitary adenoma, ChIP, Luciferase reporter assay; PMID 29309750
- hsa-mir-183: HEK-293T;pituitary adenoma, ChIP, Luciferase reporter assay; feedback loop; PMID 29309750, 20811575
- hsa-mir-195: BGC-823, ChIP; PMID 31515938
- hsa-mir-212: HEK-293T, Luciferase reporter assay; PMID 36633140, 20811575
- hsa-mir-491: HEK-293T, ChIP; PMID 35788362
- hsa-mir-574: HTR-8/Svneo, ChIP; PMID 33211275

Regulated microRNAs, direction not stated (30):
- hsa-let-7e: feedback loop; PMID 20811575
- hsa-mir-10a: feedback loop; PMID 20811575
- hsa-mir-124-3: feedback loop; PMID 20811575
- hsa-mir-125a: feedback loop; PMID 20811575, 25725290
- hsa-mir-130b: PMID 20811575
- hsa-mir-132: PMID 20811575
- hsa-mir-142: PMID 20811575
- hsa-mir-146b: PMID 20811575
- hsa-mir-149: PMID 20811575
- hsa-mir-185: PMID 20811575
- hsa-mir-191: feedback loop; PMID 20811575
- hsa-mir-200b: PMID 20811575
- hsa-mir-219a-2: PMID 20811575
- hsa-mir-23a: PMID 20811575
- hsa-mir-24-2: feedback loop; PMID 20811575
- hsa-mir-27a: feedback loop; PMID 20811575
- hsa-mir-301b: PMID 20811575
- hsa-mir-30a: PMID 20811575
- hsa-mir-30c-1: PMID 20811575
- hsa-mir-30c-2: PMID 20811575
- hsa-mir-30e: PMID 20811575
- hsa-mir-32: feedback loop; PMID 20811575
- hsa-mir-335: PMID 20811575
- hsa-mir-425: PMID 20811575
- hsa-mir-455: PMID 20811575
- hsa-mir-596: PMID 20811575
- hsa-mir-642a: feedback loop; PMID 20811575
- hsa-mir-92b: PMID 20811575
- hsa-mir-96: PMID 20811575
- hsa-mir-99b: PMID 20811575
